# resistance to chemicals: normal (paraquat)

Organism: Saccharomyces cerevisiae S288C
Source: Saccharomyces Genome Database phenotype annotations

Genes whose perturbation gives this phenotype (2):
- CCS1 (copper chaperone CCS1): null, classical genetics, anaerobic conditions PMID:19129474
- SOD1 (superoxide dismutase SOD1): null, classical genetics, anaerobic conditions PMID:19129474

Parent terms: is a resistance to chemicals: normal
